Organism: Homo sapiens
Source: ChEA3 tissue library, muscle
Content: genes co-expressed with the factor in samples of this tissue

Co-expressed genes (300):
APOBEC3F, SRSF12, SEPTIN3, CFAP20DC, PURG, TRIM71, DNMT3B, SPIN4, E2F5, LRCH2, LIN28B, PLEKHA8, PRSS16, HACD3, PTPN13, SMARCC1, RPL5, SPMIP4, CBL, ZNF678, LEF1, DSG2, SEPTIN6, MYO6, SALL1,
SALL2, PHF6, WASF1, WNK3, ASXL3, SALL4, SYCP2L, GNG4, ZNF681, JADE3, SLC36A4, ZNF334, YWHAZ, ZIC3, HSP90AB7P, EML5, GMCL1, CCDC120, ROBO2, C11orf65, DSC2, KIF5C, ALDH7A1, HIC2, FGD1,
CTBP2, CSNK2A2, NUDT10, CASK, CNOT6, ZNF280B, CTTNBP2, SOWAHC, BCORL1, SINHCAF, PSIP1, GULP1, TPGS2, MORF4L1P1, HMGN1, PARP11, USP51, RAB11FIP4, GLI3, ZNF280C, IGF2BP1, BCORP1, HNRNPA1, HNRNPA1P49, SENP1,
MSH6, TBL1X, GXYLT1, AFF2, BEND4, AC011242.5, CORO2A, MAGEB3, AP3M1, CBX5, AC019109.1, SETD5, SCML2, LINGO1, NIPSNAP1, MTA3, GMPS, IGF2BP3, ZNF607, AADAT, FAM89A, ZC3H12B, CHEK2, KDM5B, TSPAN6,
AP2B1, TMEM170A, C18orf54, IGF2BP2, MSANTD3-TMEFF1, SLC37A3, PRTG, GPR63, MSX2, SULT4A1, CREB3L2, FAM117B, VANGL2, RP11-255H23.2, CCDC170, ZNF93, CNNM1, N4BP2, ZNF503, RPL4, AQP6, RMI2, PITPNB, ESPNP, DHX9P1,
PLEKHS1, ASMT, AGBL5, SIN3A, PABPC4L, HMGXB4, IFT56, RP11-244E17.1, SLC36A3, ARID3B, TUBB2B, LHX8, CELSR3, SPMIP5, RAB3D, TOMM20, ATP5F1AP7, SULT1C4, ASIC1, GAPDHP21, PRCP, TICRR, ATP5F1BP1, PROSER1, FAM169A,
BAIAP2L1, JHY, HNRNPA1P59, KIAA0753, CBX2, NOL4L, PHGDH, TCP1P1, RGPD4, FAM234B, NSD3, ILDR1, RP11-12M9.4, HOOK1, HMX1, DNAAF6, DZIP1, ZNF260, SLC35B4, VDAC1P10, MND1, MLLT3, HSPD1P5, BTG3, SLC7A3,
DMBT1L1, IPO7P2, RP11-404P21.8, CAND1, PHF21B, BRWD3, RNF222, PAPOLA, TNXA, SNTN, RP11-278L15.6, PBX3, ADGRF5P1, HSPD1P8, UNC5C, ST13P20, ZBBX, RP11-90H3.1, RP11-54I5.1, RP11-413E6.11, NBPF17P, FAM184A, SEC14L4, NLGN4X, NPM1P6,
RP11-613H2.2, PCYT1B, RP11-252I13.1, ARHGAP19, ELAVL1, ZNF695, ZNF521, ARL5B, RP11-697N18.1, EFNA4, RP11-39C10.1, FBXO17, RPS6P2, SNCAIP, RPL7A, RPL23AP25, TNPO1P3, NPM1P12, HNRNPA3P7, NPM1P17, FOXA3, SMARCA5, HNRNPA1P20, PLAC1, HNRNPA1P25,
ZNF711, PTPRD, AC133644.3, SFXN1, RPSAP1, NHSL3, CNTNAP2, PGK2, ZNF725P, RPL7AP65, EEF1GP2, NPM1P18, NPM1P19, RP11-10F11.2, DDX6P2, RPSAP45, RP11-340I6.5, LDHAP1, HNRNPA1P47, CTB-47B8.5, CH17-262O2.2, EIF4BP1, RHPN2, FTH1P21, FABP3P2,
FBP2P1, CTD-2086L14.1, TPI1P4, RP11-429P3.2, CACNB3, ARCN1, RP11-40G16.1, HSPB1P2, EIF3LP1, PPP1R12BP2, HMGB1P21, PABPC1, ZFP64, CHEK1, ST13P19, GYG1P3, UBAP2L, KCTD12, TPT1P13, NPM1P42, CASP2, FAM161A, UBA52P7, VSX1, CSTF3,
HMGA2, GAPDHP20, RP11-451F14.1, IAPP, LMX1B, RPL7AP26, AGPAT4, YWHAEP1, GYG1P1, NETO1, SLC31A1, ETNK2, SGPP2, L1TD1, HNRNPUL1, NUCLEOLINP1, LDHAP2, OR5BH1P, SERBP1P3, RPL5P14, PUDPP2, PSMA6P1, PPP1R12BP1, ZKSCAN8, ROBO1

Transcription factor: ZNF391 (zinc finger protein 391)
